Organism: Mus musculus
Source: Gene Ontology annotations
Aspect: molecular function
Evidence codes: IEA electronic annotation; ISO sequence orthology; ISS sequence or structural similarity

Genes annotated directly (1):
- Ephx2 (epoxide hydrolase 2, cytoplasmic): enables, IEA; ISS; ISO

GO term: 10-hydroxy-9-(phosphonooxy)octadecanoate phosphatase activity
Catalysis of the reaction: (9S,10S)-10-hydroxy-9-(phosphonooxy)octadecanoate + H2O = (9S,10S)-9,10-dihydroxyoctadecanoate + phosphate.
Identifier: GO:0033885
Synonyms: (9S,10S)-10-hydroxy-9-(phosphonooxy)octadecanoate phosphohydrolase activity
Parent terms: is a phosphatase activity
